Organism: Homo sapiens
Source: MSigDB 2026.2.Hs, GO biological process

Members (9):
- MTG1 (mitochondrial ribosome associated GTPase 1)
- NLGN2 (neuroligin 2)
- TSHZ3 (teashirt zinc finger homeobox 3)
- PHOX2B (paired like homeobox 2B)
- MTG2 (mitochondrial ribosome associated GTPase 2)
- NLGN3 (neuroligin 3)
- ATP1A2 (ATPase Na+/K+ transporting subunit alpha 2)
- ADORA1 (adenosine A1 receptor)
- FTO (FTO alpha-ketoglutarate dependent dioxygenase)

Set: GOBP_REGULATION_OF_RESPIRATORY_SYSTEM_PROCESS
regulation of respiratory system process
Exact source: GO:0044065
